Stickler syndrome 1
Xenopus tropicalis, Alliance of Genome Resources disease annotations

A Stickler syndrome that has material basis in heterozygous mutation in the COL2A1 gene on chromosome 12q13.

Identifier: DOID:0080676
Synonyms: AOM; hereditary arthro-ophthalmo-dystrophy; hereditary arthro-ophthalmopathy; hereditary progressive arthroophthalmopathy; Oculoskeletal dysplasia 1; Stickler dysplasia
Parent terms: is a autosomal dominant disease; is a Stickler syndrome
Evidence codes: IEA electronic annotation

Associated genes (1):
- col2a1 (collagen, type II, alpha 1): implicated via orthology, IEA based on COL2A1 (Hsa)
